# catecholaminergic polymorphic ventricular tachycardia 5

Organism: Homo sapiens
Source: Alliance of Genome Resources disease annotations
Evidence codes: IAGP association of genotype and phenotype

A catecholaminergic polymorphic ventricular tachycardia that is characterized by autosomal recessive inheritance and has material basis in homozygous or compound heterozygous mutation in the TRDN gene on chromosome 6q22.

Associated genes (1):
- TRDN (triadin): implicated, IAGP

Identifier: DOID:0060679
Synonyms: CARDAR; cardiac arrhythmia syndrome, with or without skeletal muscle weakness; catecholaminergic polymorphic ventricular tachycardia 5, with or without muscle weakness; CPVT5; CVPT5
Parent terms: is a catecholaminergic polymorphic ventricular tachycardia; is a Muscle Weakness
